Set: ribbon
Species: Homo sapiens
Database: Harmonizome dataset GeneRIF Biological Term Annotations
Set type: biological term
Association: gene-biological term associations from literature-supported statements describing functions of genes
Measurement: association by literature curation

Genes (23):
AKAP9, APOE, APP, ATP2C1, BSN, CEP350, COG2, CTBP1, CTBP2, GOLGA2, GOLGB1, GORASP1, GORASP2, GTF2B, MYOM1, NYX, OTOF, PRMT5, STX16, STX6, USO1, VAMP4, VTI1A
